# Polyomavirus-associated nephropathy

Organism: Homo sapiens
Source: DisGeNET, all sources
Class: Disease or Syndrome

Score below 0.1, mostly text-mined (6):
- AHR (aryl hydrocarbon receptor)
- HIF1A (hypoxia inducible factor 1 subunit alpha)
- HLA-A (major histocompatibility complex, class I, A)
- IL18 (interleukin 18)
- PLAAT4 (phospholipase A and acyltransferase 4)
- TLR3 (toll like receptor 3)

UMLS: C1696946
